Relations of Homo sapiens DOCK5 in curated interaction databases, through Pathway Commons

DOCK5 interacts with ACACB (BioGRID) [PMID 33961781]; AHI1 (IntAct/BioGRID) [PMID 28514442, 33961781]; ANKRD54 (IntAct/BioGRID) [PMID 28514442, 32203420, 33961781]; ARL4C (BioGRID) [PMID 35844135]; ATG2B (IntAct/BioGRID) [PMID 28514442, 33961781]; ATP1A2 (IntAct/BioGRID) [PMID 28514442, 33961781]; ATXN1 (IntAct/BioGRID) [PMID 23275563]; BAG2 (BioGRID) [PMID 33961781]; BCAS3 (IntAct/BioGRID) [PMID 28514442, 33961781]; BCAS4 (BioGRID) [PMID 28514442, 33961781]; BLTP2 (IntAct/BioGRID) [PMID 28514442, 33961781]; BRIP1 (IntAct/BioGRID) [PMID 28514442, 33961781]; BSG (BioGRID) [PMID 33961781]; C5orf34 (IntAct/BioGRID) [PMID 28514442, 33961781]; CCT2 (IntAct) [PMID 19156129]; CCT3 (IntAct) [PMID 19156129]; CCT4 (IntAct) [PMID 19156129]; CCT5 (IntAct) [PMID 19156129]; CCT6A (IntAct) [PMID 19156129]; CCT7 (IntAct) [PMID 19156129]; CCT8 (IntAct) [PMID 19156129]; CDC5L (IntAct/BioGRID) [PMID 20467437]; CDCA4 (IntAct) [PMID 19156129]; CDCA5 (IntAct/BioGRID) [PMID 26496610]; CDK9 (BioGRID) [PMID 26209609].
DOCK5 interacts with CRK (IntAct/BioGRID) [PMID 27669437, 31980649, 33961781, 35044719]; CRKL (IntAct/BioGRID) [PMID 26496610, 33961781]; CUL3 (BioGRID) [PMID 35563538]; DDX11 (IntAct/BioGRID) [PMID 28514442, 33961781]; DOCK1 (IntAct/BioGRID) [PMID 32203420, 33961781]; DPYSL4 (IntAct/BioGRID) [PMID 28514442, 33961781]; DSP (IntAct) [PMID 19156129]; EEF1AKMT3 (BioGRID) [PMID 33961781]; ELMO1 (IntAct/BioGRID) [PMID 21930703, 26186194, 28514442, 32203420, 33961781]; ELMO2 (IntAct/BioGRID) [PMID 28514442, 32203420, 33961781]; ELMO3 (IntAct/BioGRID) [PMID 28514442, 33961781]; FBXW8 (BioGRID) [PMID 31343991]; GIT2 (BioGRID) [PMID 27669437]; GPN2 (IntAct/BioGRID) [PMID 28514442, 33961781]; GPR182 (BioGRID) [PMID 33961781]; GRB2 (IntAct/BioGRID) [PMID 21706016, 28514442, 31980649, 33961781]; GRIN1 (BioGRID) [PMID 33961781]; H4C1 (BioGRID) [PMID 30804502]; H4C11 (BioGRID) [PMID 30804502]; H4C12 (BioGRID) [PMID 30804502]; H4C13 (BioGRID) [PMID 30804502]; H4C14 (BioGRID) [PMID 30804502]; H4C15 (BioGRID) [PMID 30804502]; H4C16 (BioGRID) [PMID 30804502]; H4C2 (BioGRID) [PMID 30804502].
DOCK5 interacts with H4C3 (BioGRID) [PMID 30804502]; H4C4 (BioGRID) [PMID 30804502]; H4C5 (BioGRID) [PMID 30804502]; H4C6 (BioGRID) [PMID 30804502]; H4C8 (BioGRID) [PMID 30804502]; H4C9 (BioGRID) [PMID 30804502]; HDAC6 (IntAct/BioGRID) [PMID 28514442]; HNRNPL (BioGRID) [PMID 28611215]; HRAS (BioGRID) [PMID 30639242]; HSPA8 (IntAct/BioGRID) [PMID 28514442]; INTU (IntAct/BioGRID) [PMID 27173435]; KIAA0232 (IntAct/BioGRID) [PMID 28514442, 33961781]; KIF1A (IntAct/BioGRID) [PMID 28514442]; KIF20A (BioGRID) [PMID 31586073]; KRAS (BioGRID) [PMID 34079125]; LRCH2 (IntAct/BioGRID) [PMID 28514442]; LRRC31 (BioGRID) [PMID 33005030]; MADD (IntAct/BioGRID) [PMID 28514442, 33961781]; MCAT (IntAct/BioGRID) [PMID 32203420]; MICU1 (IntAct/BioGRID) [PMID 28514442]; MKS1 (IntAct/BioGRID) [PMID 28514442, 33961781]; MOCOS (IntAct/BioGRID) [PMID 28514442, 33961781]; MTR (IntAct/BioGRID) [PMID 28514442, 33961781]; MYCBP2 (IntAct/BioGRID) [PMID 28514442, 33961781]; NEK4 (IntAct/BioGRID) [PMID 25798074].
DOCK5 interacts with NOL11 (IntAct/BioGRID) [PMID 28514442, 33961781]; OPALIN (BioGRID) [PMID 33961781]; PIK3CB (IntAct/BioGRID) [PMID 28514442, 33961781]; PIK3R3 (BioGRID) [PMID 33961781]; PJA1 (IntAct/BioGRID) [PMID 28514442, 33961781]; PLEKHG4 (IntAct/BioGRID) [PMID 28514442, 33961781]; PPP2CA (IntAct) [PMID 19156129]; PPP2R1A (IntAct) [PMID 19156129]; PPP2R1B (IntAct) [PMID 19156129]; PPP4R3A (IntAct/BioGRID) [PMID 26496610]; PRKAA1 (BioGRID) [PMID 31900314]; PRKD2 (IntAct/BioGRID) [PMID 28514442, 33961781]; RAB3GAP1 (IntAct/BioGRID) [PMID 28514442, 33961781]; RAC1 (BioGRID) [PMID 31871319]; RAC2 (BioGRID) [PMID 33961781]; RHOG (BioGRID) [PMID 31871319]; RHOT2 (BioGRID) [PMID 33961781]; RIF1 (BioGRID) [PMID 32203420]; RIGI (BioGRID) [PMID 32513696]; RNASEL (IntAct/BioGRID) [PMID 28514442, 33961781]; RNF123 (BioGRID) [PMID 29676528]; RPAP1 (BioGRID) [PMID 33961781]; S100A8 (BioGRID) [PMID 32203420]; S100A9 (BioGRID) [PMID 32203420]; SDC2 (BioGRID) [PMID 33961781].
DOCK5 interacts with SGCA (BioGRID) [PMID 33961781]; SHMT1 (BioGRID) [PMID 33961781]; SMG8 (IntAct/BioGRID) [PMID 28514442, 33961781]; SPSB2 (BioGRID) [PMID 33961781]; SPSB3 (IntAct/BioGRID) [PMID 28514442, 33961781]; SPSB4 (BioGRID) [PMID 33961781]; SSR4 (BioGRID) [PMID 32203420]; STIL (IntAct/BioGRID) [PMID 28514442]; SZT2 (IntAct/BioGRID) [PMID 28514442, 33961781]; TCP1 (IntAct) [PMID 19156129]; TGOLN2 (IntAct/BioGRID) [PMID 28514442, 33961781]; TRIM25 (BioGRID) [PMID 29117863]; TRIM65 (IntAct/BioGRID) [PMID 28514442, 33961781]; TRIM67 (BioGRID) [PMID 36215168]; TTC28 (IntAct/BioGRID) [PMID 28514442, 33961781]; TUBA4A (IntAct/BioGRID) [PMID 28514442]; TUBB1 (IntAct/BioGRID) [PMID 28514442, 33961781]; TUBB3 (IntAct/BioGRID) [PMID 28514442, 33961781]; TUBB8 (BioGRID) [PMID 33961781]; USP19 (IntAct/BioGRID) [PMID 28514442, 33961781]; VIRMA (BioGRID) [PMID 29507755]; VPS13B (IntAct/BioGRID) [PMID 28514442]; VSIG4 (BioGRID) [PMID 33961781]; WDR19 (IntAct/BioGRID) [PMID 28514442]; WDR59 (IntAct/BioGRID) [PMID 28514442, 33961781].
DOCK5 interacts with YME1L1 (BioGRID) [PMID 32203420]; ZHX2 (IntAct/BioGRID) [PMID 28514442, 33961781].